congenital disorder of glycosylation Ii
Danio rerio, Alliance of Genome Resources disease annotations

A congenital disorder of glycosylation I that is characterized by iris coloboma, cataract, infantile spasms, developmental delay and abnormal coagulation factors and has material basis in compound heterozygous mutation in the ALG2 gene on chromosome 9q22.

Identifier: DOID:0080561
Synonyms: ALG2-CONGENITAL DISORDER OF GLYCOSYLATION; CDG1I; CDG Ii; CDGIi; congenital disorder of glycosylation 1i; congenital disorder of glycosylation type 1I
Parent terms: is a congenital disorder of glycosylation type I; is a autosomal recessive disease
Evidence codes: IEA electronic annotation

Associated genes (1):
- alg2 (ALG2 alpha-1,3/1,6-mannosyltransferase): implicated via orthology, IEA based on ALG2 (Hsa)
